Organism: Drosophila melanogaster
Source: Gene Ontology annotations
Aspect: biological process
Evidence codes: IDA direct assay; IEP expression pattern

Genes annotated directly (7):
- FASN1 (Fatty acid synthase 1): involved in, IDA PMID:25692475
- DopEcR (Dopamine/Ecdysteroid receptor): involved in, IDA PMID:22304923
- ACC (Acetyl-CoA carboxylase): involved in, IDA PMID:25692475
- PICK1 (Protein interacting with C kinase 1): involved in, IEP PMID:23630454
- FASN2 (Fatty acid synthase 2): involved in, IDA PMID:25692475
- Dop1R1 (Dopamine 1-like receptor 1): involved in, IDA PMID:22304923
- Glys (Glycogen synthase): involved in, IDA PMID:25692475

GO term: cellular response to sucrose stimulus
Any process that results in a change in state or activity of a cell (in terms of movement, secretion, enzyme production, gene expression, etc.) as a result of a sucrose stimulus.
Identifier: GO:0071329
Parent terms: is a response to sucrose; is a cellular response to disaccharide stimulus
